# Swi5-Sfr1 complex

Organism: Schizosaccharomyces pombe
Source: Gene Ontology annotations
Aspect: cellular component
Evidence codes: IDA direct assay; IEA electronic annotation; IPI physical interaction

A conserved DNA recombinase mediator complex that contains two Swi5 monomers and one Sfr1 monomer in Schizosaccharomyces, or orthologs thereof (e.g. Sae3p and Mei5p in Saccharomyces).

Genes annotated directly (2):
- sfr1 (DNA recombination mediator Sfr1): part of, IDA PMID:14663140; IDA PMID:16921379; IPI PMID:16921379; IDA PMID:22033972; 3 more
- swi5 (protein Swi5): part of, IDA PMID:14663140; IDA PMID:16921379; IPI PMID:16921379; IDA PMID:22405003; 3 more

Identifier: GO:0032798
Synonyms: Sae3-Mei5 complex
Parent terms: is a DNA recombinase mediator complex; is a nuclear protein-containing complex; part of nuclear chromosome; part of chromatin
